Organism: Homo sapiens
Source: miEAA, NPInter mature

microRNAs (1):
- hsa-miR-93-3p

microRNA set: TYSND1
